UGGGAGA
Mus musculus, miEAA, miRBase Seed family mature

microRNAs (3):
- mmu-miR-30c-2-3p
- mmu-miR-6958-5p
- mmu-miR-30c-1-3p
